# PMC2946283-1471-213X-10-98-S4.XLSX-Tbl S10 DOWN In iPS-BC Vs ESBC-Unnamed 2

Organism: Homo sapiens
Source: Enrichr library Rummagene signatures
Set type: gene sets mined from supplementary tables of open-access papers
Resource: https://rummagene.com/

Labelled down (65):
LDOC1, DYRK2, BEX3, CYP46A1, ZIC3, CD99L2, HOMER2, TSR2, APOOL, RANBP2, USP9X, COX17, NKX3-2, FGD1, KIF5C, ADGRV1, IRX3, TPK1, TECRL, ATP6V0E2, ZNF266, TMEM42, GNL3L, IL13RA1, FGF13,
SAT1, ZNF561, H2AJ, TSC22D3, PCDH20, CPNE8, OSBPL8, SLITRK4, IRX2, CDH10, THNSL2, AP1S2, OLFM1, ACSS2, FGF9, HSPA1A, RAB9B, TYW3, WDR41, NAV2, THBS4, TCEAL8, BCHE, PFKFB4, AIFM1,
PROX1, ZNF562, GPX1, MARCHF6, SLC25A14, FEZ1, CTPS2, MEF2C, ITGB1BP1, PTPRD, MID1IP1, SLC9A6, TMEM107, SF1, GOLIM4

Study: PMC2946283
